GO term: positive regulation of vascular endothelial growth factor receptor signaling pathway
Species: Mus musculus
Database: Gene Ontology annotations
Description: Any process that activates or increases the frequency, rate or extent of vascular endothelial growth factor receptor signaling pathway activity.
Identifier: GO:0030949
Synonyms: positive regulation of vascular endothelial growth factor receptor signalling pathway; positive regulation of VEGF receptor signaling pathway; positive regulation of VEGF receptor signalling pathway; up regulation of vascular endothelial growth factor receptor signaling pathway; up-regulation of vascular endothelial growth factor receptor signaling pathway; upregulation of vascular endothelial growth factor receptor signaling pathway
Parent terms: is a positive regulation of signal transduction; is a regulation of vascular endothelial growth factor receptor signaling pathway
Regulates: positively regulates vascular endothelial growth factor receptor signaling pathway
Aspect: biological process
Evidence codes: IEA electronic annotation; IMP mutant phenotype; ISO sequence orthology; ISS sequence or structural similarity; TAS traceable author statement

Genes annotated directly (14):
- Angpt1 (angiopoietin 1): involved in, TAS PMID:20406889
- Bmp4 (bone morphogenetic protein 4): involved in, TAS PMID:20406889
- Fgf10 (fibroblast growth factor 10): acts upstream of or within, IMP (positively regulates vascular endothelial growth factor receptor signaling pathway) PMID:17560563
- Fgf18 (fibroblast growth factor 18): acts upstream of or within, IMP (positively regulates vascular endothelial growth factor receptor signaling pathway) PMID:17014841
- Fgf9 (fibroblast growth factor 9): acts upstream of or within, IMP (positively regulates vascular endothelial growth factor receptor signaling pathway) PMID:17544391
- Grb10 (growth factor receptor bound protein 10): involved in, ISS; IEA; ISO
- Hif1a (hypoxia inducible factor 1, alpha subunit): acts upstream of or within, IMP PMID:11691837
- Kdr (kinase insert domain protein receptor): involved in, TAS PMID:20406889
- Mt3 (metallothionein 3): involved in, ISS; IEA; ISO
- Prkcb (protein kinase C, beta): involved in, IMP PMID:11805327
- Prkd2 (protein kinase D2): involved in, ISS; IEA; ISO
- Robo1 (roundabout guidance receptor 1): involved in, ISO
- Tek (TEK receptor tyrosine kinase): involved in, TAS PMID:20406889
- Vegfb (vascular endothelial growth factor B): involved in, ISO
